Organism: Homo sapiens
Source: Enrichr library Rare Diseases AutoRIF ARCHS4 Predictions
Set type: genes associated with a disease
Resource: https://amp.pharm.mssm.edu/geneshot/

Genes (200):
STX1A, ENO2, TMEM130, DIRAS2, CPLX2, LMTK3, SULT4A1, TUBB4A, RAB6B, PEX5L, KIF5A, KCNQ2, GAS7, KCNS1, KCNT1, NPTX1, CLSTN3, CASKIN1, PPP2R2C, HCN2, PTPN5, SLC22A17, SEPTIN4, CAMKK2, AK5,
NCS1, DIRAS1, JPH3, KCNJ9, BRSK1, GNAO1, UNC5A, SCD5, LYNX1, DOCK3, PPFIA4, PNMA8B, APBA1, SEPTIN3, SEPTIN5, PAQR6, RASGRF1, RBFOX1, KCNJ4, CALM3, KIF1A, MAPT, KNDC1, MAPRE3, PHYHIP,
SYN2, KCNA2, ATP2B3, ABR, NGEF, PHF24, MTURN, ATP6V0A1, STMN3, TMEM151B, KIAA0513, YWHAH, CHN1, DLGAP1, ARNT2, SNAP25, ADGRB2, BSN, STXBP1, SPTBN4, CALM1, RPH3A, ZNF365, CPLX1, SCN2A,
PDZD4, DNAJC6, CHD5, CEND1, ATP1B2, ASPNAT, SCAMP5, FAIM2, DNAJB2, SLC1A2, ATP1A3, SYT1, TMEM151A, CAMK2B, CHRM1, SPTAN1, B3GAT1, SCN1B, GABBR1, ABCA2, SRCIN1, ADAM11, PRKAR1B, CPNE6, SV2A,
GABRD, FBXL16, PACSIN1, CNTNAP1, VSNL1, CCK, KIF3C, RP5-1187M17.10, KCNC1, IDS, SYNPR, NCDN, TSPAN7, SCN2B, GDI1, CADM3, RUNDC3A, UNC13A, SLC6A7, RIMS3, EPB41L1, HAPLN4, CA11, SNAP91, SYNGR1,
TMOD2, RAPGEF4, VAMP2, SNCB, IQSEC3, PIANP, MAPK8IP2, RAP1GAP, TEF, AGAP2, OLFM1, JPH4, CAMK2A, SYT11, GRIN1, GALNT17, RAB3A, CDK5R2, NRGN, MBP, LGI3, HPCA, SLC6A17, SLC12A5, ARHGEF4,
SNPH, HPCAL4, CAMK2N1, SYN1, NYAP1, GABRA1, MAPK8IP1, GPRC5B, GRIN2A, MCF2L, NDRG2, PSD, DNM1, DLG4, GABBR2, MAP3K10, NRXN2, KCNH3, PLEKHB1, YWHAG, TOLLIP, DLGAP3, CLIP3, SLC6A1, FAM131B,
CABP1, PRRT2, PCDHGC5, NPTXR, PPP3R1, NDRG4, MAP1A, THRA, SLC25A23, APBB1, STX1B, ATP2B2, ADCY1, SLC17A7, CALY, TMEM59L, SYP, NFASC, APLP1, NAPB, SV2B, TPPP, FAM163B, PPFIA3, SLC8A2

Set: Temporal epilepsy familial
